Lung_Dalwadi05_37genes
Homo sapiens, GeneSigDB

Table 1. List of genes differentially expressed in COX-2-S and COX-2-AS (A549 and H157) cells NOTE: Thirty-seven genes were differentially expressed (2-fold increase) in A549 cells and H157 cells expressing high COX-2 as compared with cells with no COX-2 expression. Differentially expressed genes of P = 0.05 are shown. Fold changes are shown as a ratio of sense/antisense  sense/parental  and sense/vector mean expression. Positive values mean fold increase; negative values mean fold decrease. Abbreviations: P  parental; V  vector; S  sense; AS  antisense.

Tissue: Lung
Study organism: Human
Platform: affy_U133A
Source paper: PMID 16278387, Table11

Genes (23):
DUSP10, CXCL1, IFITM2, ZNF544, PTX3, EFEMP1, RUNX3, IFI16, PDE4B, BDNF, IL6, NID2, KRR1, CXCL3, CYP1B1, STEAP1, CCL20, SLC16A3, PTGS2, ABCA1, TNFAIP3, DUSP4, CXCL8
